Relations of Homo sapiens CHCHD6 in curated interaction databases, through Pathway Commons

CHCHD6 interacts with AIFM1 (BioGRID) [PMID 34079125]; ANLN (BioGRID) [PMID 31586073]; APLNR (BioGRID) [PMID 33961781]; APOO (BioGRID) [PMID 32877691]; APOOL (BioGRID) [PMID 27499296, 33961781]; APP (BioGRID) [PMID 21832049]; ARL4D (BioGRID) [PMID 33961781]; ATG2A (IntAct) [PMID 31412244]; CD244 (IntAct/BioGRID) [PMID 28514442, 33961781]; CHCHD10 (IntAct) [PMID 26666268]; CHCHD2 (BioGRID) [PMID 26344197]; CHCHD3 (IntAct/BioGRID) [PMID 26666268, 30021884, 33961781]; CLEC5A (IntAct/BioGRID) [PMID 26186194, 28514442, 33961781]; CMTM8 (BioGRID) [PMID 33961781]; COX15 (BioGRID) [PMID 32877691]; COX4I1 (BioGRID) [PMID 34079125]; DIABLO (BioGRID) [PMID 32877691]; DNAJC30 (BioGRID) [PMID 33957083]; ERH (IntAct/BioGRID) [PMID 20360068]; ERLIN1 (BioGRID) [PMID 22939629]; FAXC (BioGRID) [PMID 33961781]; FBXO7 (BioGRID) [PMID 27503909]; FFAR1 (BioGRID) [PMID 33961781]; FOXRED2 (BioGRID) [PMID 33961781]; GOLT1B (IntAct/BioGRID) [PMID 26496610].
CHCHD6 interacts with GPR182 (BioGRID) [PMID 33961781]; HACD3 (BioGRID) [PMID 22939629]; HNRNPL (BioGRID) [PMID 28611215]; HTRA2 (IntAct/BioGRID) [PMID 31617661]; IMMP1L (IntAct/BioGRID) [PMID 31617661]; IMMT (IntAct/BioGRID) [PMID 17624330, 26666268, 27153535]; INVS (IntAct/BioGRID) [PMID 27173435]; ISLR (BioGRID) [PMID 33961781]; KIF14 (BioGRID) [PMID 31586073]; KIF20A (BioGRID) [PMID 31586073]; KIF23 (BioGRID) [PMID 31586073]; LRRN4CL (BioGRID) [PMID 33961781]; MAGEA8 (BioGRID) [PMID 33961781]; MFSD11 (BioGRID) [PMID 33961781]; MFSD4A (BioGRID) [PMID 33961781]; MGARP (BioGRID) [PMID 33961781]; MICOS13 (BioGRID) [PMID 27499296]; MMGT1 (IntAct/BioGRID) [PMID 26496610]; MTX2 (IntAct/BioGRID) [PMID 26496610, 28514442, 32877691, 33961781]; MYC (BioGRID) [PMID 29467282]; NAAA (BioGRID) [PMID 33961781]; NDUFA8 (BioGRID) [PMID 26344197]; NPM1 (BioGRID) [PMID 23402259]; OMA1 (IntAct/BioGRID) [PMID 31617661]; OPA1 (BioGRID) [PMID 32877691].
CHCHD6 interacts with P2RY8 (BioGRID) [PMID 33961781]; PARL (IntAct/BioGRID) [PMID 31617661]; PCNP (BioGRID) [PMID 33961781]; PHB2 (BioGRID) [PMID 34079125]; PLEKHA4 (BioGRID) [PMID 31091453]; PLGRKT (IntAct/BioGRID) [PMID 29568061]; PPP1CA (IntAct/BioGRID) [PMID 19389623]; PRC1 (BioGRID) [PMID 31586073]; PTH2R (BioGRID) [PMID 33961781]; RAB7A (IntAct/BioGRID) [PMID 26496610]; RARA (BioGRID) [PMID 23402259]; S1PR1 (BioGRID) [PMID 33961781]; SAMM50 (IntAct/BioGRID) [PMID 32296183, 32877691]; SCO1 (IntAct/BioGRID) [PMID 29568061]; SFXN1 (IntAct/BioGRID) [PMID 29568061, 34079125]; SLC1A1 (BioGRID) [PMID 33961781]; SLC22A16 (IntAct/BioGRID) [PMID 28514442, 33961781]; SLC25A12 (BioGRID) [PMID 22939629, 32877691]; SLC25A46 (BioGRID) [PMID 28057766]; SLC25A51 (BioGRID) [PMID 32877691]; SLC2A1 (BioGRID) [PMID 33961781]; SLC2A4 (BioGRID) [PMID 33961781]; SLC2A8 (BioGRID) [PMID 33961781]; SPSB4 (BioGRID) [PMID 33961781]; SURF1 (BioGRID) [PMID 32877691].
CHCHD6 interacts with TIMM29 (BioGRID) [PMID 32877691]; TMED4 (BioGRID) [PMID 22939629]; TRAK1 (BioGRID) [PMID 33961781]; TRAK2 (BioGRID) [PMID 33961781]; UBC (BioGRID) [PMID 16196087]; VAPA (IntAct/BioGRID) [PMID 26496610]; ZER1 (BioGRID) [PMID 33961781]; ZRANB1 (BioGRID) [PMID 35944360].
CHCHD6 is in a complex with APOO (IntAct/CORUM) [PMID 14681455, 25997101, 26477565, 30496485, 31387448]; APOOL (IntAct/CORUM) [PMID 14681455, 25997101, 26477565, 30496485, 31387448]; CHCHD3 (IntAct/CORUM) [PMID 14681455, 25997101, 26477565, 30496485, 31387448]; DNAJC11 (CORUM) [PMID 26477565]; IMMT (IntAct/CORUM) [PMID 14681455, 25997101, 26477565, 30496485, 31387448]; MICOS10 (IntAct/CORUM) [PMID 14681455, 25997101, 26477565, 30496485, 31387448]; MICOS13 (IntAct/CORUM) [PMID 14681455, 25997101, 26477565, 30496485, 31387448]; MTX1 (CORUM) [PMID 26477565]; MTX2 (CORUM) [PMID 26477565]; SAMM50 (CORUM) [PMID 26477565].